Organism: Rattus norvegicus
Source: PathWhiz, Enrichment Map gene sets
Note: members projected from human orthologs

Genes (17):
C2, C6, C5, Mbl2, C1qa, C8a, C3, C1qb, C4a, Cfb, Serping1, C1qc, C9, Masp2, Cfd, C1r, C1s

Pathway: Complement Pathway
Identifier: PW064819
